Organism: Danio rerio
Source: Gene Ontology annotations
Aspect: biological process
Evidence codes: IEA electronic annotation

Genes annotated directly (2):
- gbe1b (1,4-alpha-glucan branching enzyme 1b): involved in, IEA
- gbe1a (1,4-alpha-glucan branching enzyme 1a): involved in, IEA

Further genes annotated to more specific terms (22):
- agla (amylo-alpha-1,6-glucosidase and 4-alpha-glucanotransferase a)
- aglb (amylo-alpha-1,6-glucosidase and 4-alpha-glucanotransferase b)
- atg3 (autophagy related 3)
- epm2a
- gaa (alpha glucosidase)
- gyg2 (glycogenin 2)
- gys2 (glycogen synthase 2)
- phka1b (phosphorylase kinase, alpha 1b (muscle))
- phka2 (phosphorylase kinase, alpha 2 (liver))
- phkb (phosphorylase kinase, beta)
- phkg1b (phosphorylase kinase, gamma 1b (muscle))
- ppp1r3ca (protein phosphatase 1, regulatory subunit 3Ca)
- ppp1r3cb (protein phosphatase 1, regulatory subunit 3Cb)
- pygb (phosphorylase, glycogen; brain)
- pygl (phosphorylase, glycogen, liver)
- pygmb (phosphorylase, glycogen, muscle b)
- stbd1 (starch binding domain 1)
- ugp2a (UDP-glucose pyrophosphorylase 2a)
- ugp2b (UDP-glucose pyrophosphorylase 2b)
- wdr45 (WD repeat domain 45)
- wdr45b (WD repeat domain 45B)
- wipi2 (WD repeat domain, phosphoinositide interacting 2)

GO term: glucan metabolic process
The chemical reactions and pathways involving glucans, polysaccharides consisting only of glucose residues.
Identifier: GO:0044042
Synonyms: glucan metabolism
Parent terms: is a polysaccharide metabolic process
Child terms with annotated genes: glycogen metabolic process (24); glucan biosynthetic process (11); glucan catabolic process (10)
